# mitochondrial mRNA processing

Organism: Bos taurus
Source: Gene Ontology annotations
Aspect: biological process
Evidence codes: ISS sequence or structural similarity

Steps involved in processing precursor RNAs arising from transcription of operons in the mitochondrial genome into mature mRNAs.

Genes annotated directly (1):
- FASTKD4 (FASTK mitochondrial RNA regulator 4): involved in, ISS

Further genes annotated to more specific terms (2):
- ANGEL1 (angel homolog 1)
- ANGEL2 (angel homolog 2)

Identifier: GO:0090615
Parent terms: is a mitochondrial RNA metabolic process; is a mitochondrial RNA processing; is a mRNA processing
Child terms with annotated genes: mitochondrial mRNA 3'-end processing (2)
